Organism: Drosophila melanogaster
Source: FlyEnrichr library GO Biological Process 2018
Set type: genes annotated to a Gene Ontology biological process

Genes (10):
ago, bru1, BubR1, Cdc14, CycA, CycE, ex, fzr, fzy, rux

Gene list: regulation of exit from mitosis (GO:0007096)
